Relations of Homo sapiens BTG1 in MSigDB transcription factor motif sets, through Pathway Commons

BTG1 has its expression controlled by CUX1; DBP; FOXA1; FOXO4; GFI1; PAX2; PITX2; REPIN1; SP1; STAT5A; STAT6; TFAP4; ZIC1.